Organism: Candida dubliniensis CD36
Source: Gene Ontology annotations
Aspect: biological process
Evidence codes: IEA electronic annotation

Genes annotated directly (1):
- RNR1 (ribonucleotide-diphosphate reductase subunit): acts upstream of or within, IEA

GO term: dTTP biosynthetic process
The chemical reactions and pathways resulting in the formation of dTTP, deoxyribosylthymine triphosphate.
Identifier: GO:0006235
Synonyms: dTTP anabolism; dTTP biosynthesis; dTTP formation; dTTP synthesis
Parent terms: is a deoxyribonucleoside triphosphate biosynthetic process; is a pyrimidine deoxyribonucleoside triphosphate biosynthetic process; is a pyrimidine deoxyribonucleotide biosynthetic process; is a dTTP metabolic process
